# BIOCARTA_PTDINS_PATHWAY

Organism: Homo sapiens
Source: MSigDB C2, Enrichment Map gene sets

Genes (21):
- AP2A1 (adaptor related protein complex 2 subunit alpha 1)
- AP2M1 (adaptor related protein complex 2 subunit mu 1)
- ARF1 (ARF GTPase 1)
- ARHGEF2 (Rho/Rac guanine nucleotide exchange factor 2)
- BAD (BCL2 associated agonist of cell death)
- BTK (Bruton tyrosine kinase)
- EEA1 (early endosome antigen 1)
- GSK3A (glycogen synthase kinase 3 alpha)
- GSK3B (glycogen synthase kinase 3 beta)
- LYN (LYN proto-oncogene, Src family tyrosine kinase)
- PDPK1 (3-phosphoinositide dependent protein kinase 1)
- PFKL (phosphofructokinase, liver type)
- PFKM (phosphofructokinase, muscle)
- PFKP (phosphofructokinase, platelet)
- PLCG1 (phospholipase C gamma 1)
- PRKCE (protein kinase C epsilon)
- PRKCZ (protein kinase C zeta)
- RAB5A (RAB5A, member RAS oncogene family)
- RAC1 (Rac family small GTPase 1)
- RPS6KB1 (ribosomal protein S6 kinase B1)
- VAV2 (vav guanine nucleotide exchange factor 2)
